Set: ZDHHC8
Species: Homo sapiens
Database: Harmonizome dataset Pathway Commons Protein-Protein Interactions
Description: zinc finger, DHHC-type containing 8. This gene encodes a four transmembrane protein that is a member of the zinc finger DHHC domain-containing protein family. The encoded protein may function as a palmitoyltransferase. Defects in this gene may be associated with a susceptibility to schizophrenia. Alternate splicing of this gene results in multiple transcript variants. A pseudogene of this gene is found on chromosome 22.[provided by RefSeq, May 2010] (NCBI Entrez Gene Database, 29801)
Link: http://www.ncbi.nlm.nih.gov/gene/29801
Set type: interacting protein
Association: protein-protein associations from low-throughput or high-throughput protein-protein interaction data
Measurement: association by data aggregation

Genes (1):
UBC
